Disease: Alcohol Use Disorder
Species: Homo sapiens
Database: DisGeNET, all sources
UMLS: C0001956
Class: Mental or Behavioral Dysfunction

Score 0.3 or more (46):
- ADH1B (alcohol dehydrogenase 1B (class I), beta polypeptide)
- ALDH2 (aldehyde dehydrogenase 2 family member)
- GABRA2 (gamma-aminobutyric acid type A receptor subunit alpha2)
- OPRM1 (opioid receptor mu 1)
- ADH1C (alcohol dehydrogenase 1C (class I), gamma polypeptide)
- SLC6A4 (solute carrier family 6 member 4)
- ADH4 (alcohol dehydrogenase 4 (class II), pi polypeptide)
- GHSR (growth hormone secretagogue receptor)
- SNCA (synuclein alpha)
- TACR1 (tachykinin receptor 1)
- TPH2 (tryptophan hydroxylase 2)
- CHRNA5 (cholinergic receptor nicotinic alpha 5 subunit)
- COMT (catechol-O-methyltransferase)
- CYP2E1 (cytochrome P450 family 2 subfamily E member 1)
- ERCC1 (ERCC excision repair 1, endonuclease non-catalytic subunit)
- GABBR1 (gamma-aminobutyric acid type B receptor subunit 1)
- GABRG2 (gamma-aminobutyric acid type A receptor subunit gamma2)
- GATA4 (GATA binding protein 4)
- HTR3A (5-hydroxytryptamine receptor 3A)
- HTR4 (5-hydroxytryptamine receptor 4)
- MCM5 (minichromosome maintenance complex component 5)
- NPY (neuropeptide Y)
- PPM1G (protein phosphatase, Mg2+/Mn2+ dependent 1G)
- SAT1 (spermidine/spermine N1-acetyltransferase 1)
- VWF (von Willebrand factor)
- BAG3 (BAG cochaperone 3)
- ST18 (ST18 C2H2C-type zinc finger transcription factor)
- TAS2R16 (taste 2 receptor member 16)
- TAS2R13 (taste 2 receptor member 13)
- MIR146A (microRNA 146a)
- CCKAR (cholecystokinin A receptor)
- CHRNA3 (cholinergic receptor nicotinic alpha 3 subunit)
- FSHB (follicle stimulating hormone subunit beta)
- GGT1 (gamma-glutamyltransferase 1)
- HTR2A (5-hydroxytryptamine receptor 2A)
- LHB (luteinizing hormone subunit beta)
- NPY2R (neuropeptide Y receptor Y2)
- PDE4B (phosphodiesterase 4B)
- PDYN (prodynorphin)
- TAS2R38 (taste 2 receptor member 38)
- SHBG (sex hormone binding globulin)
- TACR3 (tachykinin receptor 3)
- TF (transferrin)
- TBX19 (T-box transcription factor 19)
- GPHN (gephyrin)
- CDK20 (cyclin dependent kinase 20)

Score 0.1 to 0.3 (1):
- BDNF (brain derived neurotrophic factor)

Score below 0.1, mostly text-mined (171):
DRD2, DDX53, AVP, CRH, AKR1A1, CRHR1, GLP1R, IL6, TSPO, IL1B, WASF2, CHRNA4, CRP, GLO1, NR3C1, GRM5, CXCL8, OPRL1, PNOC, SLC6A3, TLR4, PER2, NOL3, CLOCK, PCSK9,
LINC02210-CRHR1, ALK, CNR1, CYP2D6, DRD4, GABRG1, GLI2, GPT, GRIN2B, HCRT, HTR7, IAPP, IL10, OPRK1, THAS, TLR2, TNF, UMOD, MTA2, NMU, COPE, GAL, ANKK1, ARSI, ACACA,
ACTB, ADH1A, ADRA1D, ADRA1A, AHR, ALDH1A1, XIAP, BCS1L, CALM1, CALM2, CALM3, CAPS, CAST, CD1D, CD38, CDS1, CECR, CHI3L1, CHM, CHRNB3, CRHBP, DBT, ACE, DRD1, DRD3,
ELK3, SLC29A1, DMTN, EXT1, EZH2, FGF2, FGFR1, FKBP5, FLT4, FUS, GABRA1, GDNF, GPR39, HDAC1, HMGB1, IFNG, IGF1, CXCL10, LEP, LGALS1, LTBP3, MAP6, MNAT1, MT-CO2, MTHFR,
NRGN, NTF3, OXTR, P2RX4, PDE4A, PECAM1, PIK3R1, PPARA, PRKCI, PTGS2, RAC1, S100B, CCL2, CCL11, CXCL12, SMS, TAC1, TCN1, THOP1, TLR3, TPH1, TWIST1, XDH, NTT, PICALM,
TNFSF10, WASF1, PKD2L1, HTR3B, RAB3D, NR1D1, CARTPT, HDAC9, BMS1, SNAP91, TLR6, CPSF4, BTG3, PIP5K1C, APOL2, SMR3A, CNTN6, TMEM97, APOBEC3C, REM1, CNTN5, GDAP1, TTC12, QRSL1, NMUR2,
LXN, BMAL2, NLN, SORCS2, ARHGAP22, BHLHE41, CLMP, PIP4K2C, ZNF469, EBPL, OPN4, NLRP3, NPSR1, MDD1, LINC00273, CCR2, PSS, BED, FHP1, ERICD, MTCO2P12
